PMC10242764-CCHTS-26-1560 SD1.pdf-12-NR3C1 NR3C1
Homo sapiens, Enrichr library Rummagene transcription factors

Study: PMC10242764
Set type: gene sets mined from supplementary tables of open-access papers
Resource: https://rummagene.com/

Genes (38):
- NFKBIA (NFKB inhibitor alpha)
- NPPA (natriuretic peptide A)
- KCNH2 (potassium voltage-gated channel subfamily H member 2)
- KCNJ2 (potassium inwardly rectifying channel subfamily J member 2)
- MPO (myeloperoxidase)
- NFKB1 (nuclear factor kappa B subunit 1)
- MAOA (monoamine oxidase A)
- MKI67 (marker of proliferation Ki-67)
- NCF1C (neutrophil cytosolic factor 1C (pseudogene))
- JUN (Jun proto-oncogene, AP-1 transcription factor subunit)
- LDLR (low density lipoprotein receptor)
- MAP2 (microtubule associated protein 2)
- MMP13 (matrix metallopeptidase 13)
- MAOB (monoamine oxidase B)
- NR0B2 (nuclear receptor subfamily 0 group B member 2)
- JUNB (JunB proto-oncogene, AP-1 transcription factor subunit)
- NCF1 (neutrophil cytosolic factor 1)
- NCF1B (neutrophil cytosolic factor 1B (pseudogene))
- NOS3 (nitric oxide synthase 3)
- MAPK1 (mitogen-activated protein kinase 1)
- MYH7 (myosin heavy chain 7)
- MAP2K2 (mitogen-activated protein kinase kinase 2)
- NFE2L2 (NFE2 like bZIP transcription factor 2)
- MAPK14 (mitogen-activated protein kinase 14)
- KCNQ1 (potassium voltage-gated channel subfamily Q member 1)
- NPPB (natriuretic peptide B)
- NGF (nerve growth factor)
- NR1I2 (nuclear receptor subfamily 1 group I member 2)
- MBP (myelin basic protein)
- MAPK8 (mitogen-activated protein kinase 8)
- MSMO1 (methylsterol monooxygenase 1)
- NPY (neuropeptide Y)
- NOS2 (nitric oxide synthase 2)
- LEP (leptin)
- MMP2 (matrix metallopeptidase 2)
- LSS (lanosterol synthase)
- MMP9 (matrix metallopeptidase 9)
- MAPK3 (mitogen-activated protein kinase 3)
